# resistance to chemicals: increased (acrolein)

Organism: Saccharomyces cerevisiae S288C
Source: Saccharomyces Genome Database phenotype annotations

Genes whose perturbation gives this phenotype (2):
- OYE2 (NADPH dehydrogenase): overexpression, classical genetics PMID:16820484
- OYE3 (NADPH dehydrogenase): overexpression, classical genetics PMID:16820484

Parent terms: is a resistance to chemicals: increased
